# Pre-B cell, Bone marrow

Organism: Homo sapiens
Source: CellMarker 2.0
Tissue: Bone marrow
Condition: normal

Marker genes (5):
- MME (membrane metalloendopeptidase): reported as CD10; experiment (PMID 31160568)
- TCL1A (TCL1 family AKT coactivator A): experiment (PMID 34349096)
- CD34 (CD34 molecule): experiment (PMID 31160568)
- CD38 (CD38 molecule): experiment (PMID 31160568)
- CD19 (CD19 molecule): experiment (PMID 34349096)

Cell Ontology: CL:0000817
Papers: A comprehensive single cell transcriptional landscape of human hematopoietic progenitors. Nature communications 2019 (PMID 31160568) | Dysregulated hematopoiesis in bone marrow marks severe COVID-59. Cell discovery 2021 (PMID 34349096)
